CXCL9 (Homo sapiens): relations recorded in curated interaction databases

CXCL9 interacts with AMIGO1 (IntAct/BioGRID) [PMID 32296183]; AQP6 (IntAct/BioGRID) [PMID 32296183]; ATOH1 (IntAct) [PMID 33179750]; ATP1B4 (IntAct/BioGRID) [PMID 32296183]; BMF (IntAct/BioGRID) [PMID 21988832]; BSCL2 (IntAct/BioGRID) [PMID 32296183]; BTNL9 (IntAct/BioGRID) [PMID 32296183]; C16orf92 (IntAct/BioGRID) [PMID 32296183]; CCL11 (IntAct/BioGRID) [PMID 28381538]; CCL13 (IntAct/BioGRID) [PMID 28381538]; CCL2 (IntAct/BioGRID) [PMID 28381538]; CCL21 (IntAct/BioGRID) [PMID 28381538]; CCL26 (IntAct/BioGRID) [PMID 28381538]; CCL28 (IntAct/BioGRID) [PMID 28381538]; CCL5 (IntAct/BioGRID) [PMID 28381538]; CCR3 (DIP/HPRD) [PMID 11110785]; CD33 (IntAct/BioGRID) [PMID 32296183]; CHODL (IntAct/BioGRID) [PMID 32296183]; CLDN2 (IntAct/BioGRID) [PMID 32296183]; CLDN5 (IntAct/BioGRID) [PMID 32296183]; CLDN7 (IntAct/BioGRID) [PMID 32296183]; CLEC17A (IntAct/BioGRID) [PMID 32296183]; CLEC2D (IntAct/BioGRID) [PMID 32296183]; CLEC4E (IntAct/BioGRID) [PMID 32296183]; CLEC7A (IntAct/BioGRID) [PMID 32296183].
CXCL9 interacts with CXCL10 (IntAct/BioGRID) [PMID 28381538]; CXCL11 (IntAct/BioGRID) [PMID 28381538]; CXCL12 (IntAct/BioGRID) [PMID 28381538]; CXCL14 (IntAct/BioGRID) [PMID 28381538]; CXCL17 (IntAct/BioGRID) [PMID 28381538]; CXCL2 (IntAct/BioGRID) [PMID 28381538]; CXCR3 (DIP/BioGRID/HPRD) [PMID 9625760, 9660793, 11259614, 12782716]; DPP4 (IntAct/HPRD) [PMID 11390394, 18275857, 21314817]; EBF3 (IntAct) [PMID 33179750]; EPGN (IntAct/BioGRID) [PMID 32296183]; EREG (IntAct/BioGRID) [PMID 32296183]; FBXO7 (BioGRID) [PMID 27503909]; FCGR2A (IntAct/BioGRID) [PMID 32296183]; FFAR2 (IntAct/BioGRID) [PMID 32296183]; FNDC9 (IntAct/BioGRID) [PMID 32296183]; FOXH1 (IntAct) [PMID 33179750]; FUT7 (IntAct/BioGRID) [PMID 32296183]; GJB1 (IntAct/BioGRID) [PMID 32296183]; GORAB (IntAct/BioGRID) [PMID 32296183]; GPR42 (IntAct/BioGRID) [PMID 32296183]; IFNGR2 (IntAct/BioGRID) [PMID 32296183]; ITM2C (IntAct/BioGRID) [PMID 32296183]; KASH5 (IntAct/BioGRID) [PMID 25416956]; KIR2DL3 (IntAct/BioGRID) [PMID 32296183]; LCOR (IntAct) [PMID 33179750].
CXCL9 interacts with LDLRAD1 (IntAct/BioGRID) [PMID 32296183]; LEUTX (IntAct/BioGRID) [PMID 32296183]; LRRC25 (IntAct/BioGRID) [PMID 32296183]; LSMEM2 (IntAct/BioGRID) [PMID 32296183]; MR1 (IntAct/BioGRID) [PMID 32296183]; MRTFA (IntAct) [PMID 33179750]; MTIF3 (IntAct/BioGRID) [PMID 32296183]; MUC1 (IntAct/BioGRID) [PMID 32296183]; NEMP1 (IntAct/BioGRID) [PMID 32296183]; NFYC (IntAct) [PMID 33179750]; PAX8 (IntAct/BioGRID) [PMID 21988832]; PF4 (IntAct/BioGRID) [PMID 28381538]; PPBP (IntAct/BioGRID) [PMID 28381538]; PTPN5 (IntAct/BioGRID) [PMID 25416956]; RBPJ (IntAct) [PMID 33179750]; RHCG (IntAct/BioGRID) [PMID 32296183]; SFTPC (IntAct/BioGRID) [PMID 25416956, 31515488, 32296183]; SLC10A1 (IntAct/BioGRID) [PMID 32296183]; SLC39A1 (IntAct/BioGRID) [PMID 32296183]; SSMEM1 (IntAct/BioGRID) [PMID 32296183]; STRBP (BioGRID) [PMID 33961781]; SUSD3 (IntAct/BioGRID) [PMID 32296183]; SYNE4 (IntAct/BioGRID) [PMID 25416956]; TM4SF18 (IntAct/BioGRID) [PMID 32296183]; TMED5 (IntAct/BioGRID) [PMID 32296183].
CXCL9 interacts with TMEM106C (IntAct/BioGRID) [PMID 32296183]; TMEM234 (IntAct/BioGRID) [PMID 32296183]; TMEM237 (IntAct/BioGRID) [PMID 32296183]; TMEM31 (BioGRID) [PMID 32296183]; TMPRSS2 (IntAct/BioGRID) [PMID 32296183]; TNFSF14 (IntAct/BioGRID) [PMID 32296183]; TNFSF8 (IntAct/BioGRID) [PMID 32296183]; TSPAN18 (BioGRID) [PMID 32296183]; UBE2O (BioGRID) [PMID 33961781]; XCL1 (IntAct/BioGRID) [PMID 28381538]; ZNF710 (IntAct) [PMID 33179750].